# TESK2 (testis associated actin remodelling kinase 2)

Organism: Homo sapiens
Source: KEA3, HIPPIE library
Content: binding partners from HIPPIE

Interacting proteins (70):
- AFDN (afadin, adherens junction formation factor)
- AGAP1 (ArfGAP with GTPase domain, ankyrin repeat and PH domain 1)
- ANKRD34A (ankyrin repeat domain 34A)
- CAMSAP2 (calmodulin regulated spectrin associated protein family member 2)
- CBY1 (chibby 1, beta catenin antagonist)
- CDC25B (cell division cycle 25B)
- CDC25C (cell division cycle 25C)
- CDC37 (cell division cycle 37, HSP90 cochaperone)
- CDK16 (cyclin dependent kinase 16)
- CFL1 (cofilin 1)
- CGN (cingulin)
- DCLK1 (doublecortin like kinase 1)
- DENND1A (DENN domain containing 1A)
- DENND4A (DENN domain containing 4A)
- DENND4C (DENN domain containing 4C)
- DEPDC1B (DEP domain containing 1B)
- DSTN (destrin, actin depolymerizing factor)
- EDC3 (enhancer of mRNA decapping 3)
- EID1 (EP300 interacting inhibitor of differentiation 1)
- EIF4E2 (eukaryotic translation initiation factor 4E family member 2)
- FAM110A (family with sequence similarity 110 member A)
- FAM110B (family with sequence similarity 110 member B)
- FAM53C (family with sequence similarity 53 member C)
- FKBP5 (FKBP prolyl isomerase 5)
- GAB2 (GRB2 associated binding protein 2)
- GIGYF1 (GRB10 interacting GYF protein 1)
- GIGYF2 (GRB10 interacting GYF protein 2)
- HDAC4 (histone deacetylase 4)
- HDAC7 (histone deacetylase 7)
- HSP90AA1 (heat shock protein 90 alpha family class A member 1)
- HSP90AB1 (heat shock protein 90 alpha family class B member 1)
- INPP5E (inositol polyphosphate-5-phosphatase E)
- KCTD3 (potassium channel tetramerization domain containing 3)
- KIF13B (kinesin family member 13B)
- KIF1C (kinesin family member 1C)
- KSR1 (kinase suppressor of ras 1)
- LARP1 (La ribonucleoprotein 1, translational regulator)
- LIMA1 (LIM domain and actin binding 1)
- LPIN3 (lipin 3)
- LRFN1 (leucine rich repeat and fibronectin type III domain containing 1)
- MAGI1 (membrane associated guanylate kinase, WW and PDZ domain containing 1)
- MAPKAP1 (MAPK associated protein 1)
- MAST3 (microtubule associated serine/threonine kinase 3)
- MELK (maternal embryonic leucine zipper kinase)
- NADK (NAD kinase)
- NAV1 (neuron navigator 1)
- NF1 (neurofibromin 1)
- PHLDB2 (pleckstrin homology like domain family B member 2)
- PLEKHA5 (pleckstrin homology domain containing A5)
- PLEKHA7 (pleckstrin homology domain containing A7)
- PPM1H (protein phosphatase, Mg2+/Mn2+ dependent 1H)
- PTPN14 (protein tyrosine phosphatase non-receptor type 14)
- RAB3IP (RAB3A interacting protein)
- RASAL2 (RAS protein activator like 2)
- RPTOR (regulatory associated protein of MTOR complex 1)
- RTKN (rhotekin)
- SH3BP4 (SH3 domain binding protein 4)
- SH3PXD2A (SH3 and PX domains 2A)
- SH3RF3 (SH3 domain containing ring finger 3)
- SIPA1L1 (signal induced proliferation associated 1 like 1)
- SRGAP2 (SLIT-ROBO Rho GTPase activating protein 2)
- SRSF12 (serine and arginine rich splicing factor 12)
- STARD13 (StAR related lipid transfer domain containing 13)
- SYDE1 (synapse defective Rho GTPase activating protein 1)
- TBC1D25 (TBC1 domain family member 25)
- TIAM1 (TIAM Rac1 associated GEF 1)
- USP21 (ubiquitin specific peptidase 21)
- YWHAB (tyrosine 3-monooxygenase/tryptophan 5-monooxygenase activation protein beta)
- ZBTB1 (zinc finger and BTB domain containing 1)
- ZNF638 (zinc finger protein 638)
